Disease: Adult Astrocytic Tumor
Species: Homo sapiens
Database: DisGeNET, all sources
UMLS: C1332183
Class: Neoplastic Process

Score below 0.1, mostly text-mined (19):
IDH2, TP53, AKT1, AKT2, ATRX, EGFR, PTK2B, GFAP, IDH1, LGALS3, MMP2, MMP14, MMP15, MMP16, ENPP1, PTK2, PROM1, NES, CHST15
